microRNA set: muscle cell development (GO:0055001)
Species: Mus musculus
Database: miEAA, GO Annotations indirect mature

microRNAs (60):
- mmu-miR-669f-5p
- mmu-miR-466f
- mmu-let-7b-5p
- mmu-miR-188-5p
- mmu-miR-340-5p
- mmu-miR-298-5p
- mmu-miR-362-3p
- mmu-miR-466h-5p
- mmu-miR-466e-3p
- mmu-miR-669p-5p
- mmu-miR-9-5p
- mmu-miR-466i-5p
- mmu-miR-466a-3p
- mmu-miR-466j
- mmu-miR-5104
- mmu-miR-3071-5p
- mmu-miR-218-5p
- mmu-miR-466k
- mmu-miR-466m-5p
- mmu-miR-466n-3p
- mmu-miR-136-5p
- mmu-miR-466d-3p
- mmu-miR-181b-5p
- mmu-miR-669m-3p
- mmu-miR-764-5p
- mmu-miR-712-5p
- mmu-miR-1192
- mmu-miR-466n-5p
- mmu-miR-210-3p
- mmu-miR-205-5p
- mmu-miR-467g
- mmu-miR-301b-3p
- mmu-miR-743b-3p
- mmu-miR-99b-5p
- mmu-miR-19b-3p
- mmu-miR-425-5p
- mmu-miR-344d-3p
- mmu-miR-3065-5p
- mmu-miR-31-5p
- mmu-miR-743a-3p
- mmu-miR-344e-3p
- mmu-miR-329-3p
- mmu-miR-1942
- mmu-miR-7b-5p
- mmu-miR-495-3p
- mmu-miR-466d-5p
- mmu-miR-466l-5p
- mmu-miR-410-3p
- mmu-miR-17-5p
- mmu-miR-100-5p
- mmu-miR-99a-5p
- mmu-miR-124-3p
- mmu-miR-5101
- mmu-miR-669l-5p
- mmu-miR-669a-5p
- mmu-miR-669f-3p
- mmu-miR-190a-5p
- mmu-miR-297b-3p
- mmu-miR-2136
- mmu-miR-669m-5p
